Gene set: 19880498-TableS8
Species: Homo sapiens
Database: Harmonizome dataset GeneSigDB Published Gene Signatures
Study: PMID:19880498
Link: http://genesigdb.org/genesigdb/signaturedetail.jsp?signatureId=19880498-TableS8
Set type: PubMedID
Association: gene-PubMedID associations by PubMedID of publication reporting gene signature
Measurement: association by data aggregation

Genes (22):
PON2, CCN2, BMPR1B, SEMA6A, CDC42EP3, NT5E, BAALC, TSPAN7, JCHAIN, MDFIC, ECM1, ITPRID2, RGS1, NEURL1B, RGS2, VPREB1, NR4A3, LDB3, CHST2, SCO2, GRAMD1C, SCHIP1
